# response to pheromone

Organism: Rattus norvegicus
Source: Gene Ontology annotations
Aspect: biological process
Evidence codes: IEA electronic annotation; ISO sequence orthology

Any process that results in a change in state or activity of a cell or an organism (in terms of movement, secretion, enzyme production, gene expression, etc.) as a result of a pheromone stimulus.

Genes annotated directly (4):
- Gpr180 (G protein-coupled receptor 180): involved in, IEA
- Tmem145 (transmembrane protein 145): involved in, IEA
- Trpc2 (transient receptor potential cation channel subfamily C member 2): acts upstream of or within, ISO
- Xndc1n (XRCC1 N-terminal domain containing 1, N-terminal like): acts upstream of or within, ISO

Further genes annotated to more specific terms (1):
Gng8

Identifier: GO:0019236
Synonyms: pheromone response
Parent terms: is a response to chemical
Child terms with annotated genes: cellular response to pheromone (1)
